microRNA set: regulation of Purkinje myocyte action potential (GO:0098906)
Species: Mus musculus
Database: miEAA, GO Annotations indirect mature

microRNAs (10):
mmu-miR-466f-3p, mmu-miR-144-3p, mmu-miR-672-3p, mmu-miR-466q, mmu-miR-8118, mmu-miR-669c-3p, mmu-miR-467f, mmu-miR-7212-3p, mmu-miR-16-1-3p, mmu-miR-503-3p
